GO term: endoplasmic reticulum
Species: Rattus norvegicus
Database: Gene Ontology annotations
Description: The irregular network of unit membranes, visible only by electron microscopy, that occurs in the cytoplasm of many eukaryotic cells. The membranes form a complex meshwork of tubular channels, which are often expanded into slitlike cavities called cisternae. The ER takes two forms, rough (or granular), with ribosomes adhering to the outer surface, and smooth (with no ribosomes attached).
Identifier: GO:0005783
Synonyms: ER
Parent terms: is a intracellular membrane-bounded organelle; part of cytoplasm; part of endomembrane system
Child terms with annotated genes: endoplasmic reticulum lumen (107); smooth endoplasmic reticulum (36); rough endoplasmic reticulum (107); sarcoplasmic reticulum (85); endoplasmic reticulum quality control compartment (17); endoplasmic reticulum exit site (26); perinuclear endoplasmic reticulum (28); endoplasmic reticulum subcompartment (1245); endoplasmic reticulum protein-containing complex (136)
Aspect: cellular component
Further genes annotated only to more specific terms: 785
Evidence codes: EXP inferred from experiment; IBA biological aspect of ancestor; IDA direct assay; IEA electronic annotation; IEP expression pattern; IMP mutant phenotype; ISO sequence orthology; ISS sequence or structural similarity; NAS non-traceable author statement; TAS traceable author statement

Genes annotated directly (108):
- Mgst1 (microsomal glutathione S-transferase 1): located in, IDA PMID:14561759
- Ufl1 (Ufm1-specific ligase 1): is active in, ISO | located in, ISS; ISO
- Kdelr1 (KDEL endoplasmic reticulum protein retention receptor 1): is active in, IBA | located in, IDA PMID:19474315; IEA; ISO
- Slc27a2 (solute carrier family 27 member 2): located in, IDA PMID:24269233; ISO
- Dnm1l (dynamin 1-like): located in, IDA (part of liver) PMID:9472031; ISO
- Ppp1r15a (protein phosphatase 1, regulatory subunit 15A): is active in, IBA; ISO | located in, ISO
- Glra1 (glycine receptor, alpha 1): located in, IDA PMID:17145751
- Bet1 (Bet1 golgi vesicular membrane trafficking protein): located in, ISO | part of, ISS
- Ankrd13c (ankyrin repeat domain 13C): colocalizes with, IBA | located in, IEA; ISO
- Atp1a1 (ATPase Na+/K+ transporting subunit alpha 1): located in, IDA PMID:18768923
- Ugt8 (UDP glycosyltransferase 8): is active in, IBA | located in, IDA PMID:8713090; IEA
- Pdcl2 (phosducin-like 2): is active in, ISO | located in, ISO
- Aldh3a2 (aldehyde dehydrogenase 3 family, member A2): located in, IDA PMID:14561759; ISO
- Pink1 (PTEN induced kinase 1): located in, IDA PMID:31536960; IEA; ISO
- Ufsp2 (UFM1-specific peptidase 2): is active in, IBA; IEA; ISO | located in, ISS; IEA; ISO
- Clic1 (CLIC family member 1): located in, EXP PMID:26777142; IEA
- Hspa5 (heat shock protein family A (Hsp70) member 5): located in, IDA PMID:19474315; ISO
- Trpm4 (transient receptor potential cation channel, subfamily M, member 4): located in, IDA PMID:19945433; IEA; ISO
- Chp1 (calcineurin-like EF-hand protein 1): located in, IDA PMID:14657246; IDA PMID:21543739; IEA
- Pck1 (phosphoenolpyruvate carboxykinase 1): is active in, IEA; ISO | located in, ISS; IEA; ISO
- Mettl9 (methyltransferase 9, His-X-His N1(pi)-histidine): is active in, IBA; ISO
- Mapkap1 (MAPK associated protein 1): is active in, ISS; ISO
- Prxl2b (peroxiredoxin like 2B): located in, ISO; ISS (part of motor neuron; part of ventral root of spinal cord; part of glial cell; part of spinal cord; part of dorsal horn of spinal cord) PMID:18006499
- Erc2 (ELKS/RAB6-interacting/CAST family member 2): located in, NAS PMID:12923177
- Adpgk (ADP-dependent glucokinase): is active in, IBA | located in, ISO | part of, IEA
- Spast (spastin): colocalizes with, ISS | located in, IEA; ISO
- Agr2 (anterior gradient 2, protein disulphide isomerase family member): is active in, IBA; IEA; ISO | located in, IEA; ISO
- Mesd (mesoderm development LRP chaperone): is active in, ISO | located in, ISS; IEA; ISO
- LOC102553980 (ankyrin repeat domain-containing protein 13C-like): colocalizes with, IBA | located in, IEA
- Cyp19a1 (cytochrome P450, family 19, subfamily a, polypeptide 1): is active in, IBA; ISO | located in, ISO
- Hdc (histidine decarboxylase): located in, IDA PMID:9525922
- Slc1a1 (solute carrier family 1 member 1): located in, IDA PMID:18096700
- Sulf1 (sulfatase 1): located in, EXP PMID:11895481; IEA; ISO
- Pef1 (penta-EF hand domain containing 1): located in, EXP PMID:27276012; IEA
- Hmox1 (heme oxygenase 1): is active in, IBA | located in, IDA PMID:3865203; ISO
- Tor1a (torsin family 1, member A): located in, IEA; ISO | part of, IEA
- Rnf185 (ring finger protein 185): is active in, IBA | located in, IEA; ISS; ISO
- Pofut1 (protein O-fucosyltransferase 1): is active in, IBA | located in, EXP PMID:15653671; IEA; ISO
- Dpm2 (dolichyl-phosphate mannosyltransferase subunit 2, regulatory): is active in, IBA | located in, IDA PMID:9724629
- Ykt6 (YKT6 vesicular SNARE protein): located in, IEA; ISO; ISS PMID:9211930
- Nox4 (NADPH oxidase 4): located in, IDA PMID:15322091; ISO
- Itpr3 (inositol 1,4,5-trisphosphate receptor, type 3): located in, IDA PMID:19116207; IEA
- Gabarapl1 (GABA type A receptor associated protein like 1): located in, EXP PMID:16650615; IEA
- Pdzd2 (PDZ domain containing 2): located in, IDA PMID:12671685; IEA
- Eif2b2 (eukaryotic translation initiation factor 2B subunit beta): is active in, IDA (part of glycinergic synapse; part of postsynapse; part of spinal cord) PMID:9870948; IDA (part of postsynapse) PMID:9870948
- Cyb5a (cytochrome b5 type A): located in, IDA PMID:14561759; ISO
- Calr (calreticulin): is active in, IDA (part of postsynapse) PMID:33239744; IDA (part of postsynapse; part of glutamatergic synapse; part of hippocampal formation) PMID:33239744; ISO | located in, IDA PMID:18385140; IEA; ISO
- Lpin1 (lipin 1): is active in, IEA; ISO | located in, ISO
- Sdf2l1 (stromal cell-derived factor 2-like 1): located in, IDA PMID:23444373; IEA; ISO
- G6pc1 (glucose-6-phosphatase catalytic subunit 1): is active in, IBA; ISO | located in, IEA; ISO
- Sirt6 (sirtuin 6): is active in, ISO | located in, IEA; ISO
- Slc10a7 (solute carrier family 10, member 7): located in, IDA PMID:17628207; ISO
- Ikbip (IKBKB interacting protein): located in, IEA; ISO; ISS PMID:15389287
- P2rx6 (purinergic receptor P2X 6): located in, EXP PMID:12077178; EXP PMID:16452399; IEA
- Ftcd (formimidoyltransferase cyclodeaminase): located in, IDA PMID:9837973
- Syvn1 (synoviolin 1): is active in, ISO | located in, IEA; ISO
- Vapb (VAMP associated protein B and C): is active in, IDA (part of presynapse) PMID:30841933; IDA (part of presynapse; part of glutamatergic synapse; part of hippocampal formation) PMID:30841933; IDA (part of postsynapse) PMID:30841933; IDA (part of postsynapse; part of glutamatergic synapse; part of hippocampal formation) PMID:30841933; 4 more | located in, ISS; IEA; ISO
- Kcnq1 (potassium voltage-gated channel subfamily Q member 1): colocalizes with, ISS | located in, ISS; IEA; ISO
- Pofut4 (protein O-fucosyltransferase 4): is active in, ISS; IEA; ISO
- Yif1b (Yip1 interacting factor homolog B, membrane trafficking protein): located in, IDA PMID:26077767; ISO
- Rnf115 (ring finger protein 115): is active in, IBA; IEA; ISO
- Drd4 (dopamine receptor D4): located in, IDA PMID:11902112
- Kdelr2 (KDEL endoplasmic reticulum protein retention receptor 2): is active in, IBA | located in, IDA PMID:19474315; IEA
- Tmem97 (transmembrane protein 97): is active in, ISS; IBA; ISO | located in, ISO
- Vcpip1 (valosin containing protein interacting protein 1): located in, EXP PMID:12473691; IEA
- Pip4k2c (phosphatidylinositol-5-phosphate 4-kinase type 2 gamma): located in, EXP PMID:9685379; IEA
- Ero1a (endoplasmic reticulum oxidoreductase 1 alpha): is active in, IEA; ISO | located in, IEA; ISS; ISO
- Clic4 (CLIC family member 4): located in, TAS PMID:10793131
- Faf2 (Fas associated factor family member 2): is active in, ISS; IBA; ISO | located in, ISS; IEA; ISO
- Clcc1 (chloride channel CLIC-like 1): located in, IMP PMID:11279057; ISO
- Rtn2 (reticulon 2): located in, IDA PMID:18096700; IEA; ISO
- Vhl (von Hippel-Lindau tumor suppressor): is active in, ISS; ISO | located in, ISS; IEA
- Ugt1a1 (UDP glucuronosyltransferase family 1 member A1): is active in, IBA | located in, IDA PMID:14561759; ISO
- Hap1 (huntingtin-associated protein 1): located in, EXP PMID:9742138; IEA
- Nrxn1 (neurexin 1): located in, ISS (part of hippocampal pyramidal neuron; part of neuronal cell body); ISO
- Hsd17b3 (hydroxysteroid (17-beta) dehydrogenase 3): is active in, IBA; ISO | located in, ISS; IEA; ISO
- Si (sucrase-isomaltase): located in, IDA PMID:3536655
- Ces1f (carboxylesterase 1F): is active in, IBA | located in, ISS; IEA
- Ddrgk1 (DDRGK domain containing 1): is active in, ISO | located in, IEA; ISO
- G6pc3 (glucose 6 phosphatase catalytic subunit 3): is active in, IBA; ISO | located in, IEA; ISO
- Mtor (mechanistic target of rapamycin kinase): is active in, ISS; ISO
- Pofut3 (protein O-fucosyltransferase 3): is active in, ISS; ISO
- Chrna3 (cholinergic receptor nicotinic alpha 3 subunit): located in, EXP PMID:19474315; IEA
- Tlr9 (toll-like receptor 9): is active in, IEA; ISO | located in, IEA; ISO
- Tmem38b (transmembrane protein 38B): located in, ISS
- Kcna1 (potassium voltage-gated channel subfamily A member 1): located in, IDA PMID:10896669; EXP PMID:12681381; IEA
- Tgds (TDP-glucose 4,6-dehydratase): is active in, IEA; ISO | located in, ISO
- Park7 (Parkinsonism associated deglycase): located in, IDA PMID:31536960; IEA; ISO
- Mlc1 (modulator of VRAC current 1): is active in, IBA | located in, IDA (part of astrocyte; part of brain) PMID:19931615; IEA; ISO
- Hpd (4-hydroxyphenylpyruvate dioxygenase): located in, IDA PMID:12867153
- Eif2ak3 (eukaryotic translation initiation factor 2 alpha kinase 3): is active in, IEA; ISO | located in, ISO
- Elovl6 (ELOVL fatty acid elongase 6): located in, IEA; ISS; ISO
- Plaat1 (phospholipase A and acyltransferase 1): located in, ISS
- Uvrag (UV radiation resistance associated): located in, IEA; ISO | part of, IEA
- Fos (Fos proto-oncogene, AP-1 transcription factor subunit): located in, IDA PMID:32385110; IEA; ISO | part of, IEA
- A1cf (APOBEC1 complementation factor): located in, EXP PMID:11870221; IEA
- Nenf (neudesin neurotrophic factor): is active in, IBA | located in, IDA PMID:31536960; IEA; ISO
- Canx (calnexin): located in, IDA PMID:19474315; IDA PMID:21624661; IEA; ISO
- Sdr16c5 (short chain dehydrogenase/reductase family 16C, member 5): colocalizes with, IEA | located in, ISO
- Rab1a (RAB1A, member RAS oncogene family): is active in, IBA; ISO | located in, ISS; IEA; ISO
- Cpq (carboxypeptidase Q): located in, IDA PMID:22127294; IEA
- P4hb (prolyl 4-hydroxylase subunit beta): is active in, IBA; ISO | located in, ISS; IEA; ISO
- Minar2 (membrane integral NOTCH2 associated receptor 2): is active in, ISO | located in, ISO
- Cybc1 (cytochrome b-245 chaperone 1): is active in, ISO | located in, ISS; ISO
- Atl1 (atlastin GTPase 1): located in, IDA PMID:16537571; ISO
- P3h1 (prolyl 3-hydroxylase 1): is active in, IBA | located in, EXP PMID:10455179; IEA; ISO
- Atp2a1 (ATPase sarcoplasmic/endoplasmic reticulum Ca2+ transporting 1): located in, ISS
- Ubxn2a (UBX domain protein 2A): is active in, IBA | located in, EXP PMID:19474315; ISS; IEA; ISO

Genes annotated directly: located in, ISS; IEA; ISO (105):
Agmo Ahcy Ambp Angel1 Ano7 Anp32a App Arsi Atg4b Atp10b Atp8b1 Bace1 Bcl2l10 Bok Cemip Cgrrf1 Chi3l1 Cidec Clu Cnbp Creld2 Cyb561d2 Dhcr24 Emc2 Entpd5
Fgfr4 Gdpd1 Get3 Gja1 Glud1 Gpr85 Hadhb Hyal3 Itpkb Jagn1 Kdr Ldah LOC102550668 LOC108350082 LOC120099964 LOC120103572 LOC134480185 LOC134480273 LOC134480302 LOC134480579 LOC134480843 LOC134484045 LOC134484054 LOC134484062 LOC134485591
LOC134485599 LOC134485939 LOC134486414 LOC134486654 Loxl2 Lrrk2 Lsg1 Lypla1 Magt1 Marchf2 Mboat4 Mtmr6 Myoc Ncstn Nlrp3 Nrros Nsg1 Olfm1 Ostc Panx1 Pcsk9 Pcyt1b Pdcl3 Pde9a Plin1
Ppt1 Prap1 Proc Psen1 Psmf1 Ptp4a1 Ptpn2 Rab3gap1 Rnf13 Rpl21 Rpl21l1 Rpl21l2 Rpl21l3 Rpl21l6 Rpl34 Rpn2 Set Setsip Sptssa Sqstm1 Srp54a Thbs4 Tmem120a Tp53 Trpm1
Ubqln1 Vcp Vma12 Xbp1 Zw10

Genes annotated directly: located in, IEA (81):
Ccdc88b Clec18a Mcfd2 Trappc6b Osbpl7 Cyp2j3 Sptlc3 P3h3 Ssr2 Trappc5 Trappc6a Grip2 Tgm2 Ostcl1 Osbpl6 Col6a1 Sec16b Tlcd1 Nploc4 AABR07005775.1 Tlcd5 Hsd11b2 Cyp46a1 Trappc1 Ergic1
Pcsk4 Bcap29 Ero1b Kctd17 LOC120099767 Tor2a Sec61a2 Trappc3l Emc6 Nhlrc1 Calr4 Edem3 Jph4 AABR07001519.1 Osbpl3 Alg13 Tlcd2 Rps3l1 ENSRNOG00000069013 Phtf1 Abca17 AABR07046707.1 AABR07054614.1 Hspa13 Trappc2l
Rdh7 Stau2 LOC102553848 Trappc3 Sts Arsl Thada Dhh Sec23ip Dtnbp1 Serp2 Tram2 Txndc5 Tmtc1 Apex1 Gdf1 Plcd4 Ihh Tecrl2 Erlec1 Necab3 Ufm1 Calr3 Tram1l1 Rer1
Fkbp2 Gba2 P4ha3 Crat Rnf122 Ubxn2b

Genes annotated directly: located in, ISO (335):
Aatk, Abca4, Abca7, Abca8, Aco1, Adamts9, Adipoq, Aga, Aimp1, Akap1, Akr1c1, Aldh3a1, Aph1a, Apob, Apoc1, Apoe, Aqp5, Arb2a, Arsg, Arxes1, Arxes2, Asph, Atf6, Atl2, Atl3,
Atp11c, Atp2a2, Atp2a3, Atp2b2, Atp7a, Atp8a1, Aup1, Bak1, Bax, Bcl2, Bcl2l1, Bscl2, Calcrl, Casp12, Casp4, Cast, Ccdc88a, Cd1d1, Cd320, Cd74, Cel, Cerkl, Cers2, Cers3, Cers5,
Ces2h, Chodl, Cisd2, Cldn10, Clec2d, Cln3, Cln5, Col11a1, Col1a2, Col26a1, Comt, Cpeb4, Cpt1c, Creb3l3, Crhr2, Cubn, Cyb5r3, Cyp2e1, Ddx41, Derl1, Derl2, Dhcr7, Dlg1, Dpm3, Drd1,
Dse, Duoxa1, Eef1b2, Eef1d, Eef1g, Emd, Emid1, Erap1, Esyt1, Fam20c, Fau, Fbxw7, Fga, Fgfr3, Fkbp7, Fktn, Fmo5, Fndc3b, Gask1a, Ggh, Gimap1, Gimap7, Golt1b, Gramd1b, Gria1,
Gria2, Grik5, Grin1, Grin2a, Hacd1, Hacd2, Hacd4, Hdlbp, Hm13, Hmgb1, Hrc, Hsd17b10, Hsd17b7, Hsd3b1, Hsd3b2, Htra2, Ifit2, Ifitm3, Il24, Irag2, Itga8, Kcng3, Kcnip4, Kcnma1, Keap1,
Krtcap2, Ksr1, Lars1, Lgi1, Lman1, LOC100360522, LOC108351703, Lrba, Lrp2, Lrrc59, Lrrtm1, Mal, Manf, Map2k2, Mia2, Mmel1, Mogat1, Mogs, Mpig6b, Mr1, Ms4a4a, Msrb3, Mxra7, Mylk2, Myo5a,
Mzb1, Nat8, Naxd, Ndfip2, Npc2, Nphs2, Nt5c3a, Ofcc1, Ogn, Ormdl1, Osbpl8, Otof, P2ry13, Papolb, Parp16, Pcdha4, Pde3b, Peds1, Pex3, Pigg, Pigp, Pigv, Pigz, Pla2g12a, Pld3,
Pld4, Pnkd, Poglut1, Prcd, Prkce, Prkcsh, Prss56, Ptges, Ptgs2, Ptn, Pum3, Rapgef3, Rasgrf2, Reep1, Reep5, Rint1, Rnf128, Rnf139, Rnf183, Rnft1, Rpl10, Rpl13, Rpl14, Rpl17, Rpl18,
Rpl27a, Rpl27al3, Rpl27al5, Rpl28, Rpl28l2, Rpl28l4, Rpl29, Rpl36, Rpl36a, Rpl36al1, Rpl36l3, Rpl36l5, Rpl36l6, Rpl36l7, Rpl38, Rpl41, Rpl5, Rpl8, Rpl9, Rplp1, Rplp1l1, Rps14, Rps16, Rps20, Rps24,
Rps25, Rps26, Rps27, Rps27a, Rps27l, Rps29, Rps3, Rps3a, Rps5, Rps6, Rps8, RT1-CE16, RT1-CE5, Rtn1, Rtn4, Rtn4r, Saraf, Scd, Scd2, Scp2, Sec61b, Selenos, Serpina1, Serpina1f, Sgpp1,
Sgpp2, Shh, Shisa5, Slamf7, Slc22a13, Slc22a5, Slc27a1, Slc35b1, Slc39a7, Smo, Smpd3, Snx10, Soat1, Soat2, Spcs3, Sphk2, Srebf1, Srebf2, Srpx, Stau1, Stim2, Stom, Stt3a, Stt3b, Stx16,
Sumf2, Surf4, Sv2a, Tap1, Tap2, Tapbpl, Tbc1d20, Tcl1a, Tdrd6, Tex264, Tfg, Tgfbr3, Thy1, Tm7sf2, Tmbim6, Tmc6, Tmcc3, Tmem119, Tmem129, Tmem131l, Tmem132a, Tmem203, Tmem258, Tmem50b, Tmem64,
Tmem8b, Tmt1a, Tpbg, Tpd52, Tpst2, Tpte2, Trappc2, Treml4, Trim32, Trpv4, Ubac2, Ube2g2, Ubxn1, Ubxn8, Ugt1a9, Ugt2b34l1, Usp17l8, Usp17la, Usp17la2, Usp17lh, Vegfa, Vkorc1, Vkorc1l1, Vrk2, Vtn,
Vwf, Washc5, Wdfy4, Yipf4, Yipf5, Zdhhc11, Zdhhc14, Zdhhc19, Zdhhc6, Zdhhc9

Genes annotated directly: located in, IEA; ISO (255):
Tafa1, Lrp6, Ctsz, Lctl, Elovl2, Fmn2, Sec16a, Ganab, Ext1, Phex, Trex1, Lrp5, Cped1, Smpd4, Notch1, Gpaa1, Nbeal2, Duoxa2, Hax1, Kcnip3, Dnajb12, Itpr1, Arcn1, Bfar, Retreg1,
Asb9, Lcn2, Elovl5, Nck1, Reep2, Selenom, Apbb2, Nck2, Brsk2, Nucb2, C1h19orf12, Lrpap1, Gpr37, Dnajb14, Pxdn, Slc36a1, Jph3, Ccdc3, Lynx1, Clgn, Tmx1, Ddost, Cyp2s1, Grina, Tas2r118,
Thbs1, Becn1, Sec31a, Ext2, Hs1bp3, Tor3a, Rpl10a, Pex16, Extl2, Spink5, Dgat2, Aifm3, Psmg1, Lacc1, Gsg1, Marchf6, Tor1b, Tlr7, Wls, Slc35d1, Mtmr9, Gpx7, Hace1, Dnajc10, Prom1,
Cert1, Cln6, Mmp27, Tmem100, Gba1, Fam20a, Slc39a6, Sec61a1, Erlin1, P4ha1, Asb11, Ctsw, Zdhhc13, Srp68, Vash1, Phtf2, Abcb6, Jph1, Mboat7, Bnip3l, Herpud1, Usp25, Kdsr, P4ha2, Lrat,
Ecpas, Cds1, Dnase1l3, Edem2, Cers1, Map2k1, Pofut2, Rrbp1, Edem1, Serac1, Yipf6, Slc35d3, Sorl1, Usp20, Tmprss3, Bche, Emc8, Unc93b1, Ano9, Gpc2, Sez6l2, Nptx1, Dpm1, Itpr2, B3galnt2,
Pacs2, Arl6ip1, Crabp2, Pkhd1, Tmtc2, Mogat2, Rpl24, Atp11a, Scara3, Pkd1, Rpn1, Sar1a, Slc27a4, Fgb, Psenen, Sema4f, Ythdc2, Ripk2, Tmem117, Catsper3, Stbd1, Creb3l4, Stub1, Armc10, Nfe2l1,
Fibin, Atp10d, Dbi, Pgs1, Rdh14, Elovl4, Gdpd3, Tspo2, Cnpy3, Rap1gds1, Nbas, Zfyve1, Sdf2, Capn2, Gigyf2, Hyou1, Tram1, Clptm1l, Elovl1, Extl3, Ahcyl1, Pycard, Dhrs1, Hacd3, Kifap3,
Atp10a, Arsa, Ccdc47, Bcap31, Prnp, Mpdu1, Ahsa1, Dus2, Tbxas1, Os9, Creb3, Sec23a, Creg2, Mamdc2, Slc27a5, Trim59, Gpat4, Prkca, Tmem50a, Tmcc2, Mospd2, Cnih4, Clec14a, Srp72, Cav3,
Faim2, Ormdl2, Col15a1, Marchf5, Pla2g2a, Fndc5, Ppib, Psen2, Retreg2, Dnajc1, Tmc8, Npc1, Ehd4, Sting1, Tmco1, Atg2b, Fdft1, Rgma, Ckap4, Notch4, Atp11b, Tlcd3b, Furin, Lnpk, Cherp,
Erlin2, Ubqln4, Plekhf2, Ktn1, Ghdc, Slc26a11, Itga5, Dnase1l1, Rrs1, Lrrc8c, Emc1, Selenot, Pkd2l1, Sec23b, Vcam1, Mydgf, Wfs1, Rnf19b, Cavin1, Sulf2, Stc2, Ambra1, Elovl7, Elovl3, Ssr4,
Pdcd6, Retreg3, Pmel, Sec63, Ticam2

Genes annotated directly: located in, ISS; IEA (13):
- Tenm2 (teneurin transmembrane protein 2)
- Trappc4 (trafficking protein particle complex subunit 4)
- Hsd17b11 (hydroxysteroid (17-beta) dehydrogenase 11)
- Bace2 (beta-secretase 2)
- C18h18orf32 (similar to human chromosome 18 open reading frame 32)
- Oas1a (2'-5' oligoadenylate synthetase 1A)
- Ces2c (carboxylesterase 2C)
- Cttn (cortactin)
- Ost4 (oligosaccharyltransferase complex subunit 4, non-catalytic)
- Hsd17b13 (hydroxysteroid (17-beta) dehydrogenase 13)
- Rab3gap2 (RAB3 GTPase activating non-catalytic protein subunit 2)
- Mlec (malectin)
- Tomt (transmembrane O-methyltransferase)

Genes annotated directly: is active in, IBA | located in, IEA; ISO (64):
- Pcyt1a (phosphate cytidylyltransferase 1A, choline)
- Erp29 (endoplasmic reticulum protein 29)
- Tecrl (trans-2,3-enoyl-CoA reductase-like)
- Ankle2 (ankyrin repeat and LEM domain containing 2)
- Agpat1 (1-acylglycerol-3-phosphate O-acyltransferase 1)
- Shisa2 (shisa family member 2)
- Tmem33 (transmembrane protein 33)
- Tmem35a (transmembrane protein 35A)
- Tmtc4 (transmembrane O-mannosyltransferase targeting cadherins 4)
- Sez6 (seizure related 6 homolog)
- Kdelr3 (KDEL endoplasmic reticulum protein retention receptor 3)
- Slc30a9 (solute carrier family 30 member 9)
- Icmt (isoprenylcysteine carboxyl methyltransferase)
- Mrap2 (melanocortin 2 receptor accessory protein 2)
- Calu (calumenin)
- Inpp5k (inositol polyphosphate-5-phosphatase K)
- Cdkal1 (CDKAL1 threonylcarbamoyladenosine tRNA methylthiotransferase)
- Tmem151a (transmembrane protein 151A)
- Tbl2 (transducin (beta)-like 2)
- Tmtc3 (transmembrane O-mannosyltransferase targeting cadherins 3)
- Ptpn1 (protein tyrosine phosphatase, non-receptor type 1)
- Ern1 (endoplasmic reticulum to nucleus signaling 1)
- Rnf5 (ring finger protein 5)
- Tmem214 (transmembrane protein 214)
- Agpat3 (1-acylglycerol-3-phosphate O-acyltransferase 3)
- Zdhhc2 (zDHHC palmitoyltransferase 2)
- Mgst2 (microsomal glutathione S-transferase 2)
- Tmem98 (transmembrane protein 98)
- Slc30a1 (solute carrier family 30 member 1)
- Tmf1 (TATA element modulatory factor 1)
- Cyb5r4 (cytochrome b5 reductase 4)
- Fkbp9 (FKBP prolyl isomerase 9)
- Agr3 (anterior gradient 3, protein disulphide isomerase family member)
- Ric3 (RIC3 acetylcholine receptor chaperone)
- Sumf1 (sulfatase modifying factor 1)
- Tmem259 (transmembrane protein 259)
- Ern2 (endoplasmic reticulum to nucleus signaling 2)
- Sez6l (seizure related 6 homolog like)
- Mgat4d (MGAT4 family, member D)
- Sigmar1 (sigma non-opioid intracellular receptor 1)
- Prss50 (serine protease 50)
- Zdhhc22 (zDHHC palmitoyltransferase 22)
- Hhatl (hedgehog acyltransferase-like)
- Ube2j2 (ubiquitin-conjugating enzyme E2, J2)
- Use1 (unconventional SNARE in the ER 1)
- Rcn1 (reticulocalbin 1)
- Amfr (autocrine motility factor receptor)
- Stard4 (StAR-related lipid transfer domain containing 4)
- Fkbp10 (FKBP prolyl isomerase 10)
- Dnajc3 (DnaJ heat shock protein family (Hsp40) member C3)
- Hsp90b1 (heat shock protein 90 beta family member 1)
- Sil1 (SIL1 nucleotide exchange factor)
- Golt1a (golgi transport 1A)
- Hhat (hedgehog acyltransferase)
- Cst7 (cystatin F)
- Insig2 (insulin induced gene 2)
- Fa2h (fatty acid 2-hydroxylase)
- Agpat2 (1-acylglycerol-3-phosphate O-acyltransferase 2)
- Tmed9 (transmembrane p24 trafficking protein 9)
- Dnajb11 (DnaJ heat shock protein family (Hsp40) member B11)
- Crtap (cartilage associated protein)
- Acsl5 (acyl-CoA synthetase long-chain family member 5)
- Acsl1 (acyl-CoA synthetase long-chain family member 1)
- Rhbdd1 (rhomboid domain containing 1)

Genes annotated directly: located in, ISS; ISO (40):
Reep6, Duox2, Camlg, Htt, Hmgcr, Rtn3, Reep4, Cds2, Atp1a3, Ormdl3, Aqp11, Duox1, Mest, Piezo1, Pde2a, Ptchd3, Creb3l1, Sel1l, Mtdh, Cib1, Creb3l2, Ptgis, Dlg4, Rhbdf1, Scn5a,
Grn, Prkcd, Jmjd8, Gper1, Dnajb9, Abcc12, Plaat3, Acsbg1, Cav1, Zp2, Agpat4, Vapa, Zfyve27, Plpp2, Selenok

Genes annotated directly: is active in, ISO (15):
Cideb, Clstn3, Cyp17a1, Dbndd2, Gusb, Hsd11b1, Hsd17b6, Hsd17b8, Saysd1, Steep1, Tab3, Umod, Vps13a, Ywhae, Znrf4

Genes annotated directly: is active in, IBA (79):
Rab19, Ei24, Cnpy2, Ces1c, ENSRNOG00000068459, LOC120102490, Mgat4a, Zdhhc3, Erp27, ENSRNOG00000066670, Acbd6, Pdia2, Tmed6, Pigw, Ssr3, Bnip3, Ppp1r15b, Faf1, Mgat4b, Cnpy1, Zdhhc18, Cesl1, Tmx3, Uso1, Plod2,
Ces1e, Copg2, Sdf4, Sqle, Alg1, Tmed5, Atp2c2, Tmed4, Sacm1l, LOC120098270, Man1a2, Ndfip1, Atp2c1, Ugt1a7c, Zdhhc23, Pgap1, Pgrmc1, ENSRNOG00000069701, Tex2, Plod1, Dhdds, Pdia5, Casq2, Man1a1, Pigl,
Pomt1, Ces1a, Mgst3, Ugt1a3, Zdhhc24, Erg28, Zdhhc7, Gpr162, Rnf149, Rab43, Pnpla6, Cdc50b, Fkbp11, Ces1dl1, Copg1, Pigq, Zdhhc25, Hspbp1, Ubxn10, Rnf133, Alg10, Cwh43, Tmed11, Tmem30c, Zdhhc15,
Mgst3l1, Zfand2a, Smpd2, Lpcat2b

Genes annotated directly: is active in, IBA | located in, ISO (46):
- Acer1 (alkaline ceramidase 1)
- Acsl3 (acyl-CoA synthetase long-chain family member 3)
- Acsl4 (acyl-CoA synthetase long-chain family member 4)
- Alox5ap (arachidonate 5-lipoxygenase activating protein)
- Aoc3 (amine oxidase, copper containing 3)
- Cdc50a (cell division cycle 50 P4-ATPase accessory subunit A)
- Cers4 (ceramide synthase 4)
- Cers6 (ceramide synthase 6)
- Ces1d (carboxylesterase 1D)
- Ebpl (EBP like)
- Insig1 (insulin induced gene 1)
- Klhl14 (kelch-like family member 14)
- Lclat1 (lysocardiolipin acyltransferase 1)
- Lpcat4 (lysophosphatidylcholine acyltransferase 4)
- Ltc4s (leukotriene C4 synthase)
- Man1b1 (mannosidase, alpha, class 1B, member 1)
- Mrap (melanocortin 2 receptor accessory protein)
- Pdia4 (protein disulfide isomerase family A, member 4)
- Pdia6 (protein disulfide isomerase family A, member 6)
- Pemt (phosphatidylethanolamine N-methyltransferase)
- Pla2g4a (phospholipase A2 group 4A)
- Pnldc1 (PARN like ribonuclease domain containing exonuclease 1)
- Pnpla7 (patatin like domain 7, lysophospholipase)
- Porcn (porcupine O-acyltransferase)
- Rab1b (RAB1B, member RAS oncogene family)
- Rcn2 (reticulocalbin 2)
- Resp18 (regulated endocrine-specific protein 18)
- Serpinh1 (serpin family H member 1)
- Sptlc1 (serine palmitoyltransferase, long chain base subunit 1)
- Ssr1 (signal sequence receptor subunit 1)
- Stim1 (stromal interaction molecule 1)
- Stx18 (syntaxin 18)
- Tmed1 (transmembrane p24 trafficking protein 1)
- Tmed10 (transmembrane p24 trafficking protein 10)
- Tmem247 (transmembrane protein 247)
- Txndc12 (thioredoxin domain containing 12)
- Ubxn4 (UBX domain protein 4)
- Uggt1 (UDP-glucose glycoprotein glucosyltransferase 1)
- Ugt1a2 (UDP glucuronosyltransferase 1 family, polypeptide A2)
- Ugt1a5 (UDP glucuronosyltransferase family 1 member A5)
- Ugt1a6a (UDP glucuronosyltransferase family 1 member A6a)
- Ugt1a8 (UDP glucuronosyltransferase family 1 member A8)
- Vma22 (vacuolar ATPase assembly factor VMA22)
- Zdhhc1 (zDHHC palmitoyltransferase 1)
- Zdhhc12 (zDHHC palmitoyltransferase 12)
- Zfand2b (zinc finger AN1-type containing 2B)

Genes annotated directly: is active in, IBA | located in, ISS; IEA; ISO (22):
Hmgcll1, Tor1aip2, Prdx4, Gpat3, Tecr, Mttp, Pgrmc2, Rsad2, Casq1, Prkn, Cln8, Ebp, Pdia3, Nsdhl, P3h4, Tmed3, Bnip1, Ubiad1, Lpcat1, Gimap8, P3h2, Rcn3

Genes annotated directly: is active in, IEA; ISO (13):
Tmx4, Tab1, Selenon, Spg11, Acat1, Gdi1, Atp1a2, Rnf186, Ppp1ca, Timm50, Rictor, H6pd, Fcgbp

Genes annotated directly: is active in, IBA | located in, ISS; ISO (13):
Acsl6, Ficd, Lpcat2, Plod3, Pomgnt2, Rnf103, Sgpl1, Smim14, Srd5a3, Tmed2, Tmed7, Vmp1, Zdhhc4

Genes annotated directly: is active in, IBA | located in, IEA (9):
- Serp1 (stress-associated endoplasmic reticulum protein 1)
- Tlcd4 (TLC domain containing 4)
- Pomt2 (protein-O-mannosyltransferase 2)
- Hsd17b12 (hydroxysteroid (17-beta) dehydrogenase 12)
- Arv1 (ARV1 fatty acid homeostasis modulator)
- Ergic3 (ERGIC and golgi 3)
- Pdilt (protein disulfide isomerase-like, testis expressed)
- Ergic2 (ERGIC and golgi 2)
- Tlcd3a (TLC domain containing 3A)

Genes annotated directly: located in, ISO | part of, IEA (4):
- Slc35b4 (solute carrier family 35 member B4)
- Elavl1 (ELAV like RNA binding protein 1)
- Cnr2 (cannabinoid receptor 2)
- Slc35a2 (solute carrier family 35 member A2)

Shown not to apply (6):
- Abcb9 (ATP binding cassette subfamily B member 9)
- Acsbg1 : located in, ISO
- Asah1 (N-acylsphingosine amidohydrolase 1): located in, ISO
- Crhbp (corticotropin releasing hormone binding protein): located in, ISS; ISO
- Dnm1l : located in, ISO
- Tmem192 (transmembrane protein 192): located in, ISO
